indole-3-acetic acid
Homo sapiens, DSigDB

Evidence: PubChem bioassay activity

Targets (1):
- AHR (aryl hydrocarbon receptor): Potency 24.3365 uM; AhR Potency (uM) 24.3365 uM
